# increased histone H2A phosphorylation at nucleosome-depleted regions during vegetative growth

Organism: Schizosaccharomyces pombe
Source: PomBase single-locus phenotype annotations

A cellular process phenotype observed in the vegetative growth phase of the life cycle in which histone H2A phosphorylation occurs to a greater extent than normal in regions where nucleosomes are depleted. All histone H2A phosphorylation may be affected, or phosphorylation of specific sites on histone H2A may be increased.

Genes whose perturbation gives this phenotype (1):
- pfh1 (DNA repair and recombination protein): pfh1+ (wild_type, Knockdown, Chromatin immunoprecipitation experiment) PMID:27611590

Identifier: FYPO:0005771
Parent terms: is a increased histone H2A phosphorylation during vegetative growth
